ribosomal small subunit assembly (GO:0000028)
Saccharomyces cerevisiae, YeastEnrichr library GO Biological Process 2018

Set type: genes annotated to a Gene Ontology biological process

Genes (28):
RPS19B RRP5 RPS19A RPS17A RPS11B MRPS18 RPS27A NSR1 RSM19 ESF2 RPS28A RRP7 RPS31 RPS0B RPS15 RSM7 RPS10A RPS5 RPS14A RPS11A RPS14B RPS27B RPS10B RPS0A RPS28B
MRD1 DRS2 RPS17B
